G27126ED
Homo sapiens, Enrichr library GlyGen Glycosylated Proteins 2022

Set type: proteins carrying a glycan
Resource: https://www.glygen.org/

Genes (11):
BGN, COL12A1, COL6A2, FBN1, FMOD, JCHAIN, LAMA4, LAMP1, MMP1, THBS1, VWF
